Relations of Homo sapiens DLEU2 in MSigDB transcription factor motif sets, through Pathway Commons

DLEU2 has its expression controlled by E2F1; IRF7; PAX8; PCBP1; REPIN1; SP1; TFDP1.